# ZNF597 (zinc finger protein 597)

Organism: Homo sapiens
Source: ChEA3 tissue library, pancreas
Content: genes co-expressed with the factor in samples of this tissue

Co-expressed genes (300):
DDX20 AC074141.1 SRP72P2 ABHD17B SMCO3 ZNF77 RP11-223J15.2 MYOT ZNF689 HMGB1P17 ZNF833P HMSD IQCF1 GEMIN8P4 ALDH7A1P1 DPY19L2P4 LRRN3 RP11-740N7.4 RP11-166O4.4 RP11-156P1.2 RP11-29B11.5 LRRC70 RP11-360D2.2 AC009963.3 CTD-2319I12.3
CLDN22 RP11-278C7.1 THRAP3 ZNF222 EFCAB7 ZNF614 CCNJP2 ZNF12 RP5-988G15.1 RPL12P11 PHB1P1 RP11-480N24.4 RP1-121G13.3 SEPTIN7P6 PSMA2P3 SBDSP1 IPPK RPL23AP91 GPHRB UBE2D1 RP11-744K17.8 USP26 UTP15 ZNF823 RP11-586E1.1
RP11-478C1.8 C16orf46 VDAC3P1 PHB1P12 CTC-429C10.7 TOB2P1 RPL17P1 MRPL53P1 RPS26P13 OR5BE1P KANSL2 RP11-115C21.4 HMGB1P16 RPL10AP1 MMP20 MIX23P1 GARIN6 PHB1P7 EIF4E2P2 CLCP2 OSTCP6 CTD-2552B11.3 PDHA1P1 CASKP1 WTAP
CTB-16J4.1 CD83 RP11-5P18.3 CTB-113I20.1 RP5-1059H15.1 KCTD9P1 RP11-534P19.1 RP11-93M12.1 RP11-337C18.4 BEND3P1 MCCD1P2 RARRES2P8 RP3-323K23.3 RP5-1068H6.1 KRTAP23-1 RP11-556O9.3 RP11-208G20.3 RP1-90J20.14 RP11-312B18.1 RP11-3J11.1 RP11-972P1.8 AC087392.1 PUDPP3 OR13D1 OR6C76
RP11-812D23.1 EDDM3A CH17-38B12.4 RP11-471L13.3 TSHB KRTAP13-1 AC245015.1 RP11-401N16.2 SALL4P5 TXNDC8 RP1-95L4.3 TRIM53BP DDX4 SUGT1P2 MOCS3 OR52I2 TAF13P2 CTD-2272G21.3 LARP7P2 PMS2P7 RP1-8B22.2 RPL13AP23 FMR1NB DCUN1D1 TRGVB
AL138706.1 AC018463.4 RBMS2P1 HSD17B7P1 PRR13P3 RP11-11M20.2 ZNF625-ZNF20 CTC-523E23.10 RP11-626K17.5 HMGB3P22 RANP8 RP11-757C15.4 MTND1P16 CUL4AP1 RP3-399J4.2 RPL12P28 RP11-163O19.16 SUCLA2P3 PES1P2 TSSK1B SIKE1 ZUP1 HMGN2P11 RP11-684B2.3 AC068522.4
SPAG11B RP11-172F4.2 AC015922.7 CDC42P4 CBY3 AL049758.2 NECAP1P2 KCTD9P4 TFB2M RP11-290D2.5 CTD-3193K9.1 XTBD1P1 VN1R107P RP11-14I17.1 RP11-357G3.2 MAGEB18 RINT1 KRTAP13-2 MAK16 ZNF699 BEST2 ENPP7P5 RP11-79L9.2 MTND6P6 IGKV1-12
WDCP AKIRIN1 FNDC9 POLR3C HARBI1 RPSAP6 CHRNB3 MIX23P3 TRIM51 TRMT5 ZNF287 MIS12 RP11-549B18.3 CXCL8 ZNF644 AC067945.3 KLHL18 RP11-517B11.6 RPL39P38 CTD-2525I3.8 LRRC9 PKD2L1 XRN2 SLC9C2 SMG8
NRBF2 GABRQ RPS6KB1 CCL3L3 RP11-79C6.1 CD300C AC020983.5 FOXI1 CDC123 SEPTIN4 ZNF79 NUP54 PIANP PTGES3P2 DBR1 MANSC4 CRNKL1 MTCO1P35 PMS2P1 TENT4B AC004754.3 CCDC117 HIGD1AP12 TSEN15 MTERF1
ABRAXAS2 RP11-467J12.2 CDC14A DNAJA2 TAF9B SULT6B1 COPS3 CTD-2126E3.5 PROX2 FAM9A EEF1B2P1 RP11-479O9.3 TAS2R18P CDC73 SRP68P3 ADPRM RP1-313L4.4 PANK1 TASP1 RP1-85D24.3 AC004980.9 RP11-532F6.2 MTND5P16 PSMD12 BFSP1
DPRXP5 RPL24P8 AC144568.4 ZNF564 PUS7 SCFD1 RP11-366M4.11 OR6M1 RP11-757G14.3 SETP6 HNRNPA1P11 RPL21P121 SNX2 JHY NFXL1 FASTKD2 MISO1 KB-1517D11.2 RP5-878I13.1 GPHRA ADCY10 TAS2R64P RAD9B ZNF852 TRMT61B
WDR43 SLC22A16 TAF9 NAA35 AC069063.1 RP11-40C6.2 C6orf118 GTF2B MEIOSIN BMS1P16 RP11-493G17.4 SPATS1 CDK7 HSPA14 MCCD1 AC104650.1 DNTTIP2 AC090804.1 RP11-500M8.7 RP11-467H10.1 PCGF6 XX-CR54.1 WFDC12 OR7A5 GPN1
